microRNA set: cardiolipin metabolic process
Species: Homo sapiens
Database: miEAA, miRPathDB GO Biological process mature

microRNAs (7):
- hsa-miR-519a-3p
- hsa-miR-19b-3p
- hsa-miR-130a-3p
- hsa-miR-519c-3p
- hsa-miR-19a-3p
- hsa-miR-199a-5p
- hsa-miR-124-3p
